Organism: Drosophila melanogaster
Source: Alliance of Genome Resources disease annotations
Evidence codes: IEA electronic annotation

Associated genes (35):
- Acer (Angiotensin-converting enzyme-related): implicated via orthology, IEA based on ACE (Hsa)
- Ance (Angiotensin converting enzyme): implicated via orthology, IEA based on ACE (Hsa)
- Ance-2 (Ance-2): implicated via orthology, IEA based on ACE (Hsa)
- Ance-3 (Ance-3): implicated via orthology, IEA based on ACE (Hsa)
- Ance-4 (Ance-4): implicated via orthology, IEA based on ACE (Hsa)
- Ance-5 (Ance-5): implicated via orthology, IEA based on ACE (Hsa)
- croc (crocodile): implicated via orthology, IEA based on FOXC2 (Hsa)
- CycD (Cyclin D): marker via orthology, IEA based on Ccnd2 (Rno)
- Dad (Daughters against dpp): marker via orthology, IEA based on Smad6 (Rno), Smad7 (Rno)
- Fak (Focal adhesion kinase): implicated via orthology, IEA based on Ptk2 (Rno), Ptk2b (Rno)
- if (inflated): implicated via orthology, IEA based on Itga4 (Rno)
- mfas (midline fasciclin): marker via orthology, IEA based on Postn (Rno)
- mys (myospheroid): implicated via orthology, IEA based on Itgb2 (Rno)
- nec (necrotic): marker via orthology, IEA based on Agt (Rno), Serpinb7 (Rno)
- Nos (Nitric oxide synthase): implicated via orthology, IEA based on NOS3 (Hsa)
- Parp1 (Poly-(ADP-ribose) polymerase 1): implicated via orthology, IEA based on PARP1 (Hsa)
- Shc (SHC-adaptor protein): implicated via orthology, IEA based on Shc1 (Rno)
- Sirt6 (Sirtuin 6): marker via orthology, IEA based on SIRT6 (Hsa)
- SmD1 (Small ribonucleoprotein particle protein SmD1): implicated via orthology, IEA based on SNRPD1 (Hsa), Snrpd1 (Rno)
- Spn27A (Serpin 27A): marker via orthology, IEA based on Agt (Rno), Serpinb7 (Rno)
- Spn28B (Serpin 28B): marker via orthology, IEA based on Agt (Rno), Serpinb7 (Rno)
- Spn28Da (Serpin 28Da): marker via orthology, IEA based on Agt (Rno), Serpinb7 (Rno)
- Spn28Db (Serpin 28Db): marker via orthology, IEA based on Serpinb7 (Rno)
- Spn28F (Serpin 28F): marker via orthology, IEA based on Agt (Rno), Serpinb7 (Rno)
- Spn31A (Serpin 31A): marker via orthology, IEA based on Agt (Rno), Serpinb7 (Rno)
- Spn38F (Serpin 38F): marker via orthology, IEA based on Agt (Rno), Serpinb7 (Rno)
- Spn42Dc (Serpin 42Dc): marker via orthology, IEA based on Agt (Rno), Serpinb7 (Rno)
- Spn42Dd (Serpin 42Dd): marker via orthology, IEA based on Agt (Rno), Serpinb7 (Rno)
- Spn43Aa (Serpin 43Aa): marker via orthology, IEA based on Agt (Rno), Serpinb7 (Rno)
- Spn47C (Serpin 47C): marker via orthology, IEA based on Agt (Rno), Serpinb7 (Rno)
- Spn53F (Serpin 53F): marker via orthology, IEA based on Agt (Rno), Serpinb7 (Rno)
- Spn55B (Serpin 55B): marker via orthology, IEA based on Agt (Rno), Serpinb7 (Rno)
- Spn88Ea (Serpin 88Ea): marker via orthology, IEA based on Agt (Rno), Serpinb7 (Rno)
- Spn88Eb (Serpin 88Eb): marker via orthology, IEA based on Agt (Rno), Serpinb7 (Rno)
- tsr (twinstar): marker via orthology, IEA based on Cfl1 (Rno)

Further genes annotated to more specific terms (111):
form3, CG5162, CG42540, Tsf2, mTor, Rho1, Gadd45, InR, Dgkepsilon, CG6867, sns, nej, Actn, AnxB9, Sox15, bsk, CG4968, kay, Bhmt, Magi, scw, CG7497, hts, mgl, CG10211,
zip, CG7560, Jra, Tehao, sty, Kdm3, gbb, mew, CG18258, Cyp9b2, Mpv17, p38a, Pde11, WASp, Cyp9f2, btl, Cyp9h1, LpR2, CG34448, Cyt-b5, CG18641, Hasp, hbs, Ccn, CG4461,
Pxt, l(2)efl, LpR1, dap, Mmp2, SPARC, Stat92E, cnc, Pp2B-14D, Hr38, fw, ldd, RapGAP1, scra, CG5665, cd, hh, CG13950, Col4a1, Cndp2, Cyp9b1, Nep2, CG10163, Arp3, cindr,
Su(var)2-10, CG13133, CG10621, Csas, Nep4, cysu, Cdk2, CG6431, Spn28Dc, htl, p38b, C3G, AnxB11, sli, Toll-9, CG13282, CG30183, Tmem63, crb, CG8507, CanA1, Cyp9c1, Ask1, Mcr, Sec6,
Mad, ry, Cyp9f3, Pvf1, Tl, CanA-14F, beta4GalNAcTA, SmE, AnxB10, sv, Nep1

Disease: nephritis
A kidney disease that is characterized by an inflammation of the kidneys.
Identifier: DOID:10952
Synonyms: nephritides
Parent terms: is a kidney disease; is a Inflammation
Child terms with annotated genes: lupus nephritis (6); interstitial nephritis (14); Alport syndrome (3); pyelitis (12); glomerulonephritis (130)
